Transcription factor: CSRNP2 (cysteine and serine rich nuclear protein 2)
Species: Homo sapiens
Database: ChEA3 tissue library, other lower GI
Content: genes co-expressed with the factor in samples of this tissue

Co-expressed genes (300):
ZKSCAN8, TEAD1, MARF1, RALGAPB, EIF4G2, RNF38, SLC71A1, ATMIN, SLC7A6, SPART, RANBP9, SLC9D1, PKD2, RYK, SPIRE1, WDR26, POGK, TAB2, AFF4, ITGB1, BICRAL, SEPTIN2, ATP2B4, GSPT1, CCDC6,
PAK2, ANKRD28, MAP3K7, DDR2, OSBPL9, XPO7, WAC, MEX3C, ARNT, TJP1, MTMR2, ZC3H7A, MEF2A, TNKS, BTBD1, TNKS2, SEC24B, SERINC3, SS18, PTPN12, ZMYND11, MCFD2, GTF3C4, POLR2M, CAMSAP2,
TPM4, PRKAR1A, EFCAB14, UBQLN1, WDR47, WNK1, MAPK8, RASA1, FHIP2A, PLEKHA8, NSMAF, GSK3B, SEC23IP, ZSCAN26, SEC24D, WDR48, SOCS5, KLHL9, NIPAL2, AIDA, ANKIB1, PPP3CB, MIA3, CAPRIN1, ADAM17,
PTPN11, AP1G1, BPNT2, RABEP1, C5orf22, ASXL2, NSF, CTD-2010I16.1, WDFY1, YWHAQ, COG6, RC3H2, ADAM9, RCBTB1, WWC2, BMPR2, TRAK2, CEP120, NCOA3, NFYA, USO1, SLC71A2, ARHGAP21, ATAD1, NPEPPS,
DCTN4, IPO8, EOGT, ETF1, ELP1, MAP4K5, UBP1, CDK19, SOS1, COG3, PRKD3, ENTPD4, DDX47, ZFP28, DESI2, CUL3, FBXW2, LATS1, PSME4, NFAT5, XPOT, ATP2C1, KPNA4, FKTN, PTGR3,
ATP6V1C1, ZNF41, RPRD1B, ZFAND5, ADNP, YWHAG, UBE4A, IARS1, NR1D2, TMED8, CDC16, RBMS1, KIFBP, KCTD20, CCDC50, FRS2, CDV3, FGF2, RFX7, PITPNB, CSDE1, TCF12, ZBTB21, ATG2B, ZBTB1,
PRKCI, UBE2G1, CDK13, KPNA1, TRAPPC11, PRRC1, TPP2, UBXN2B, MORF4L2, TMEM39A, CUL4B, ATF2, DDX5, POGZ, CSGALNACT2, SEPTIN10, CLDND1, GRSF1, DZIP1, TANC1, ASPH, KATNAL1, UBE2D3, UBTD2, MTMR6,
FOXJ3, OXSR1, ZFYVE9, ICE1, KIDINS220, NRDC, IQGAP1, OSBPL3, WDR11, MCMBP, TOR1AIP1, TRIM44, ANKRD10, GNA13, CDC23, LRCH2, NEMP1, ELOVL5, ZBTB2, PPP3R1, RECK, APBB2, PDCD6IP, TRPC1, CLIC4,
MARCHF5, MOSPD2, RAB12, JAK1, ATP2A2, ITGAV, RAB23, ASAP2, KLHL12, ACTR3, ADAM10, PJA2, GBE1, SLC36A4, TMED2, WDR19, PHTF2, NT5C2, MED23, PCNX4, PAIP1, SLC35A5, UBA3, RB1, WDR75,
SPIN1, AKAP11, EPC2, TWSG1, INTS8, ZXDB, XPO4, MTRR, MMGT1, FBXO38, SEL1L, ZNF621, ANTXR2, RBM12, RHOBTB1, MBTPS2, ZNF655, FBXL3, RNF150, OTUD4, FAN1, RAB3GAP2, DNAJC13, OGA, UBQLN2,
SPAG9, HAUS6, SEC31A, PDS5A, ZNF25, DDX3X, RPS6KC1, YTHDC2, GOLGA5, CNOT8, AFF1, SETD7, NUP160, PPP1R8, TENT2, SLAIN2, ZC3H11A, COPB1, RAB10, ZBTB33, FZD6, EFR3A, ZNF697, SLFN11, ACVR1,
ATP6AP2, RBM18, GNAI1, SPTLC1, FBXW11, DMTF1, NCBP1, TSPYL5, MFN1, QKI, AKT3, RHOQ, OCRL, BICC1, PTPN21, BRAF, MBNL2, SF3B1, SOAT1, POGLUT3, ATXN7, ZFX, PAFAH1B1, ZNF146, OGT
